Organism: Homo sapiens
Source: Harmonizome dataset DISEASES Curated Gene-Disease Association Evidence Scores
Set type: disease
Association: gene-disease associations by integrating evidence from manual literature curation
Measurement: association by literature curation

Genes (8):
FGFR1, SIX3, SHH, TGIF1, ZIC2, CDON, GLI2, PTCH1

Gene set: holoprosencephaly
A congenital nervous system abnormality characterized by failed or incomplete separation of the forebrain early in gestation; it is accompanied by a spectrum of characteristic craniofacial anomalies. (Human Disease Ontology, DOID_4621)
